Organism: Homo sapiens
Source: miEAA, miRBase Seed family mature

microRNAs (1):
hsa-miR-873-5p

microRNA set: CAGGAAC
